# ARID3B (AT-rich interaction domain 3B)

Organism: Homo sapiens
Source: ChEA3 tissue library, pancreas
Content: genes co-expressed with the factor in samples of this tissue

Co-expressed genes (300):
SBK1 ARID3A IGF2BP1 MEX3A HIC2 FOXA1 TYRO3 AC104131.1 VWCE PCDHB2 CLDN6 SPMIP5 GATA4 KEL FIGNL2 SOX11 KDM6A LAMA1 CBX2 QPRT ADAMTS7 HEPH ADAMTS16 COL4A5 SSC4D
KDM5B IGDCC3 TGIF2 PCDHGB4 DPY19L3 SCUBE3 COL4A6 CDH2 DBN1 CPXM1 NLGN4X FBN3 APOE LRRN1 ZNF532 ISX GUCA1A GAL3ST3 LIN28B COL26A1 TRIM24 GPC2 PURG MVB12B MARCKSL1
FBLN1 PLPPR3 TMEM178A RCOR2 EMID1 AMOT FZD7 LLGL1 MFAP2 FZD5 NREP PARD6G SMTNL2 CRACD GATA6 DNMT3A BCL7A IGLON5 RAB11FIP4 ACSS3 FREM2 ZNF764 RP11-350D17.3 TUBB2B TMEFF1
ADGRL3 CDH6 TSPAN6 CCDC8 KDM2B AMHR2 DIPK2A ART5 SP8 MYCL FZD2 SLC2A14 TEAD2 E2F5 CD276 STK26 RHOU SINHCAF FRAS1 COL2A1 PRR5-ARHGAP8 SLC2A3 TCF3 NIPSNAP1 FAM171A2
NINL CCNJL GLYATL1 CLDN19 SALL4 CADM4 CCDC60 ARHGAP42P2 PLEKHA8 CNTNAP2 TCF7L1 RAD1P2 LIN28A VTN MDK AGPAT4 PCDHB5 LHFPL1 NNAT LRRN2 SLC7A3 NCK2 IGF2 LAMB1 WEE1
PLEKHG4B GPBAR1 MEIS3P2 CRISPLD1 CGN GALNT16 TET1 GPRC5C IGDCC4 SULT1C4 SERPINF2 CSRP2 PABPC4L ARL5B RNASEH1P1 ZNF738 RBM46 RASSF9 FGD6 EPHB4 SERPINA11 AUTS2 FRAT1 ZMYM3 PRTG
CTXN1 VIL1 C5 YPEL4 PBX2 HABP2 PLCL1 NRXN3 NMRK2 FAM131B HMGA2 UGT3A1 CECR2 GYG2 LYPD6B TMSB15A SEMA6A NXPH2 LIMD2 TLCD4 TSPAN18 BIN1 SMIM10L2B KALRN FGFR2
MACROH2A2 MSANTD3-TMEFF1 BRSK1 SMO MYCN EXOC7 EPHA6 FGFR4 NUAK2 IGSF3 TET3 TTC6 ACVR2B SOX4 DSC2 CCNJ MOXD1 GPC6 SMIM10L2A ZFP36L2 L1TD1 CAVIN4 PLCD1 PMEL LYPD6
SSBP3 NHSL1 MMP15 KDM6B SAMD14 CDX2 GLDC NPPB TBX22 VANGL2 ZNF286A PTPN5 PLCG1 NR6A1 ZBTB39 ZBTB46 CTPS2 CTD-2005D20.1 RP5-837I24.1 EFS ANOS1 HNRNPA0 CAMSAP3 RNF44 RCN2
ATXN7L3 SVOPL N4BP2 LRRC4B AFF2 LDHB SELENOV KDM4B CTNND2 OTX2 HTR1E P3H1 CASK SHF AGO1 C2CD4C DDAH2 TIAM2 TUBB3 BRD3 IGFBP2 WASF3 B4GALNT4 DCAF12L2 SPRING1
MAGED4B ZNRF1 RP11-344E13.1 NR2F6 ZFP42 PCBP4 SLC7A7 FRMD4A PPFIBP2 TUBB4A PCDH19 KHDRBS2 EPS15L1 NRAP ZNF385B ROR2 NATD1 RIMS4 C19orf84 WFIKKN1 SERINC5 IPO5P1 SLIT3 COL18A1 HOXA1
DLL1 DNAH10OS ST8SIA2 PLS3 SPSB4 GTF2IP4 NUAK1 LRIG3 AC243790.1 IDH2 VEZT HES1 JAG1 ACTG1 SOX21 SPHK2 FRAT2 PCDHA10 BMP2 VRTN SEMA6C TRIM71 CDH3 CNN2 EFNA4
